Chilabothrus exsul: curated Gene Ontology annotations
Source: UniProt-GOA
Evidence codes: ISS sequence or structural similarity

mitochondrial inner membrane (cellular component, GO:0005743)
- MT-CYB (Cytochrome b): located in, ISS
